CD247 (Homo sapiens): relations recorded in curated interaction databases

CD247 interacts with ACACB (IntAct) [PMID 24502978]; ACE (IntAct) [PMID 24502978]; ACOT7 (IntAct) [PMID 24502978]; ACSBG1 (IntAct) [PMID 24502978]; ACTA1 (IntAct) [PMID 24502978]; AHSA1 (IntAct) [PMID 24502978]; ANO2 (IntAct) [PMID 24502978]; ARRB1 (IntAct) [PMID 24502978]; ATAD2 (IntAct) [PMID 24502978]; ATXN2 (IntAct) [PMID 32814053]; CANX (IntAct) [PMID 24502978]; CARMIL2 (IntAct) [PMID 24502978]; CBL (BioGRID) [PMID 11353765]; CCR7 (IntAct) [PMID 22922463]; CD2 (HPRD) [PMID 8977276]; CD244 (HPRD) [PMID 16049493]; CD28 (HPRD) [PMID 8760790]; CD38 (BioGRID) [PMID 14523017]; CD3E (IntAct/BioGRID) [PMID 14523017, 25241761]; CD48 (HPRD) [PMID 16049493]; CD5 (HPRD) [PMID 1385158]; CD8B (BIND) [PMID 15980863]; CFLAR (IntAct) [PMID 24502978]; CHCHD3 (IntAct) [PMID 24502978]; CILK1 (BioGRID) [PMID 8626561].
CD247 interacts with CLTC (IntAct) [PMID 24502978]; COL1A1 (BioGRID) [PMID 33961781]; CPD (IntAct) [PMID 24502978]; CSK (BioGRID/HPRD) [PMID 8621646, 9172452]; CZIB (BioGRID) [PMID 33961781]; DDX1 (IntAct) [PMID 24502978]; DHX9 (IntAct) [PMID 24502978]; DNAJA2 (IntAct) [PMID 24502978]; DNASE1L3 (IntAct) [PMID 24502978]; DNHD1 (IntAct) [PMID 24502978]; DOCK2 (IntAct/BioGRID/HPRD) [PMID 12176041, 25241761]; EEF1G (IntAct) [PMID 24502978]; EIF3F (IntAct) [PMID 24502978]; EIF3M (IntAct) [PMID 24502978]; EIF5A (IntAct) [PMID 24502978]; ERICH6B (IntAct) [PMID 24502978]; ESYT1 (IntAct) [PMID 24502978]; EWSR1 (IntAct) [PMID 24502978]; FDFT1 (IntAct) [PMID 24502978]; FLNB (IntAct) [PMID 24502978]; FYN (BIND/BioGRID/HPRD) [PMID 1454062, 1530920, 8647168]; GAB2 (BioGRID) [PMID 11572860]; GNAI2 (IntAct) [PMID 24502978]; GOPC (BioGRID) [PMID 33961781]; GRB2 (HPRD) [PMID 7629168].
CD247 interacts with GRWD1 (IntAct) [PMID 24502978]; H2AZ2 (IntAct) [PMID 24502978]; H4C1 (IntAct) [PMID 24502978]; H4C11 (IntAct) [PMID 24502978]; H4C12 (IntAct) [PMID 24502978]; H4C13 (IntAct) [PMID 24502978]; H4C14 (IntAct) [PMID 24502978]; H4C15 (IntAct) [PMID 24502978]; H4C16 (IntAct) [PMID 24502978]; H4C2 (IntAct) [PMID 24502978]; H4C3 (IntAct) [PMID 24502978]; H4C4 (IntAct) [PMID 24502978]; H4C5 (IntAct) [PMID 24502978]; H4C6 (IntAct) [PMID 24502978]; H4C8 (IntAct) [PMID 24502978]; H4C9 (IntAct) [PMID 24502978]; HERC1 (BioGRID) [PMID 33961781]; HIVEP1 (IntAct) [PMID 24502978]; HNRNPA3 (IntAct) [PMID 24502978]; HNRNPAB (IntAct) [PMID 24502978]; HNRNPCL2 (IntAct) [PMID 24502978]; HNRNPH1 (IntAct) [PMID 24502978]; HNRNPU (IntAct) [PMID 24502978]; HSP90AB1 (IntAct) [PMID 24502978]; IQANK1 (IntAct) [PMID 24502978].
CD247 interacts with IQGAP2 (IntAct) [PMID 24502978]; JAK3 (BioGRID/HPRD) [PMID 11349123]; KIAA0408 (IntAct) [PMID 24502978]; LARP1 (IntAct) [PMID 24502978]; LAT (BioGRID) [PMID 14523017]; LCK (IntAct/DIP/BioGRID/HPRD) [PMID 8626561, 9047237, 14523017, 16461343, 24463463, 26390156]; LRPPRC (IntAct) [PMID 24502978]; LRRFIP2 (IntAct) [PMID 24502978]; LY6E (BioGRID/HPRD) [PMID 9575182]; MACROH2A1 (IntAct) [PMID 24502978]; MCM7 (IntAct) [PMID 24502978]; MPRIP (IntAct) [PMID 24502978]; MYH4 (IntAct) [PMID 24502978]; MYO1A (IntAct) [PMID 24502978]; MYO1G (IntAct) [PMID 24502978]; NAP1L1 (IntAct) [PMID 24502978]; NCK1 (IntAct) [PMID 18320063]; NCR1 (BioGRID/HPRD) [PMID 9625766]; NCR3 (IntAct/HPRD) [PMID 12731048, 21552268]; NLGN1 (IntAct) [PMID 24502978]; NOLC1 (IntAct) [PMID 24502978]; NPM1 (IntAct) [PMID 24502978]; NSF (IntAct) [PMID 24502978]; NSUN5P2 (IntAct) [PMID 24502978]; NUP205 (IntAct) [PMID 24502978].
CD247 interacts with PCBP2 (IntAct) [PMID 24502978]; PCGF2 (IntAct/BioGRID) [PMID 21988832]; PI4K2B (HPRD) [PMID 16337488]; PIK3R1 (BioGRID) [PMID 8647168, 11526404]; POLD1 (IntAct) [PMID 24502978]; PPIA (IntAct) [PMID 24502978]; PPP1CC (IntAct) [PMID 24502978]; PRKDC (IntAct) [PMID 24502978]; PTPN22 (IntAct/BioGRID/HPRD) [PMID 16461343]; PTPN3 (HPRD) [PMID 14672952]; PTPN6 (HPRD) [PMID 14672952]; PTPRC (BIND/BioGRID) [PMID 7526385, 15684325]; PWP2 (IntAct) [PMID 24502978]; RAB1A (IntAct) [PMID 24502978]; RAB5C (IntAct) [PMID 24502978]; RALY (IntAct) [PMID 24502978]; RALYL (IntAct) [PMID 24502978]; RCN2 (IntAct) [PMID 24502978]; RFC4 (IntAct) [PMID 24502978]; RIC1 (IntAct) [PMID 24502978]; RNF41 (BioGRID) [PMID 26390156]; RPL6 (IntAct) [PMID 24502978]; RPL7A (IntAct) [PMID 24502978]; RPL8 (IntAct) [PMID 24502978]; RPS24 (IntAct) [PMID 24502978].
CD247 interacts with RPS26 (IntAct) [PMID 24502978]; RPS27A (IntAct) [PMID 24502978]; RPS8 (IntAct) [PMID 24502978]; RTL9 (IntAct) [PMID 24502978]; SF3B3 (IntAct) [PMID 24502978]; SH2B3 (HPRD) [PMID 10799879]; SH2D1A (IntAct) [PMID 22912825]; SHC1 (BIND/IntAct/BioGRID/HPRD) [PMID 7544002, 7680435, 8235613, 8647168, 8656061, 9685404]; SHC3 (BioGRID) [PMID 22242145]; SIK1 (IntAct) [PMID 24502978]; SKOR1 (IntAct) [PMID 24502978]; SLA (BioGRID/HPRD) [PMID 10449770]; SLA2 (BioGRID/HPRD) [PMID 11891219]; SLC25A5 (IntAct) [PMID 24502978]; SPG11 (IntAct) [PMID 24502978]; STAT5A (BioGRID/HPRD) [PMID 9880255]; STAT5B (BioGRID/HPRD) [PMID 9880255]; STRBP (IntAct) [PMID 24502978]; SUCLG2 (IntAct) [PMID 24502978]; TFRC (HPRD) [PMID 9448136]; TIRAP (HPRD) [PMID 11572860]; TMBIM6 (IntAct) [PMID 24502978]; TMF1 (IntAct) [PMID 24502978]; TPM1 (IntAct) [PMID 24502978]; TRAT1 (BioGRID/HPRD) [PMID 9687533, 11390434].
CD247 interacts with TRBV7-9 (IntAct) [PMID 24502978]; TUBA1B (BioGRID) [PMID 15084271]; UBASH3A (BioGRID) [PMID 31659016]; UNC119 (BioGRID/HPRD) [PMID 14757743]; VCP (IntAct) [PMID 24502978]; VTN (IntAct/BioGRID) [PMID 21988832]; YWHAZ (IntAct) [PMID 24502978]; ZAP70 (BIND/IntAct/DIP/BioGRID/HPRD) [PMID 7509083, 7528772, 7737297, 8366117, 8647168, 8648092 and 16 more]; ZNF281 (IntAct/BioGRID) [PMID 21988832]; ZNF439 (IntAct) [PMID 24502978].
CD247 is in a complex with CD3D (IntAct) [PMID 14681455, 15343367, 29789755, 31461748]; CD3E (IntAct) [PMID 14681455, 15343367, 16418397, 23348415, 28920588, 29789755 and 2 more]; CD3G (IntAct) [PMID 14681455, 15343367, 16418397, 23348415, 28920588, 29789755 and 2 more]; NCR3 (CORUM) [PMID 15821739]; TRAC (IntAct) [PMID 14681455, 15343367, 29789755, 31461748]; TRBC1 (IntAct) [PMID 14681455, 15343367, 29789755, 31461748]; TRBC2 (IntAct) [PMID 14681455, 29789755, 31461748]; TRDC (IntAct) [PMID 14681455, 16418397, 23348415, 28920588, 30976362, 31461748]; TRGC1 (IntAct) [PMID 14681455, 16418397, 23348415, 28920588, 30976362, 31461748]; TRGC2 (IntAct) [PMID 14681455, 16418397, 23348415, 28920588, 30976362, 31461748].